r7 part of the basointermediate reticular formation
Mus musculus (genes given as human orthologs), Harmonizome dataset Allen Brain Atlas Adult Mouse Brain Tissue Gene Expression Profiles

Set type: tissue
Association: gene-tissue associations by differential expression of gene across tissues
Measurement: gene expression by in situ hybridization

High expression (891):
CABYR, POP7, OLIG3, IFT22, SRP68, MINDY1, CETN2, ZNF597, ZDHHC21, PRR9, ARMCX5, SRP54, GGCT, XPNPEP2, PAQR8, DDB2, KISS1, TAF11, LY6G6D, SPN, SLC35B3, FBXO17, SIGLEC8, TRAF3, PTGDR2,
CUL4A, MCM9, ACACA, ALX1, TEAD4, USP49, PAPSS2, CS, SAMD15, DDX11, MRPL30, OR2C1, PRODH2, PRRG4, UCP3, THADA, HILPDA, POPDC2, DMRTA1, CYB5B, IRGQ, SUPT16H, SYCE2, YJU2B, PFKFB1,
TNNI3K, C16orf78, FAM170B, GREB1L, TMC4, AWAT1, BCAS3, KLF6, KLHL25, COLEC11, ONECUT2, DIS3L, RNF6, EMD, UBE2W, AQP11, NODAL, PUS3, NMRK1, KRT35, ZNF112, CASP8AP2, DSC2, WWP1, PLEKHM1,
KCNRG, GTF3A, TEX28, SMCO2, BCL2L1, PCNX3, DDX27, PPY, SPON2, LCN9, RHAG, RBM19, ZNF665, ZBTB42, APBB3, ACTR5, TAOK2, GEMIN5, UMODL1, CHCHD2, KCNMB2, TAF1B, IRGM, RUVBL1, SERAC1,
PHYKPL, DMTF1, YTHDC2, SLC1A7, IL10RA, PKD2L1, TBX21, ADAMTS17, PGCKA1, STX17, CCDC8, GRAMD2B, CCDC66, METTL9, CCDC110, SLC27A2, HPX, TMEM192, KAT5, IL12RB1, C10orf62, TADA2B, RNF7, MTOR, MAP4K5,
RCL1, MSMO1, FGFBP3, IRAK1BP1, ZCCHC17, NPVF, SPTSSA, ATP5IF1, AARD, LRP2, WNT4, ZFP3, CSNK1G2, RBBP5, TRPV1, ZNF208, FAM174A, HELZ, NACC1, GSX2, MED18, TBATA, HMGB4, FFAR4, PARPBP,
IFNGR1, HMX3, KPLCE, ELAPOR2, GALNT1, MGAT4B, HOGA1, ATP6V1A, SH3RF3, SPRYD4, ACTB, ENGASE, NKPD1, SUFU, HSPA12B, EGF, B4GALNT2, C12orf43, SEMA4F, BCAR1, SLIRP, H3C8, TCF19, SCTR, C18orf32,
MOK, PPP1R27, NDST2, EIF2S3, SNRPN, TJP3, TAAR2, BPIFA3, PRKAA1, TMEM169, TNNT2, DIP2C, PLEKHS1, NEGR1, KLB, PRSS35, RNF222, CMSS1, MSGN1, CNDP1, WDR89, AGR2, RRAS, TRDMT1, APOB,
GBP2, GALNTL5, GPHB5, IFNG, KCP, FOXF1, ABHD10, QPRT, AKT1S1, TARM1, PNPO, ERVFRD-1, ST8SIA4, TAS2R38, CCNDBP1, UBE3C, EMC10, GIMAP8, CKAP2L, CABP4, PHOX2A, MAD1L1, PRAF2, STK38L, NEK3,
AP1G1, COA4, FBXL17, EMILIN3, KARS1, BBC3, ELF4, FUT4, METTL26, SLC10A5, PGC, USP40, KIF26B, DNAJC5B, CSK, MUL1, FGGY, MAP1LC3A, SNCG, CYP7A1, TWNK, DIO1, CIB3, PRORP, HEMK2,
LTA4H, SCN10A, PLSCR5, GORASP2, TRAF7, NUS1, STX18, DEPDC7, CCT8, NDUFAF1, MAP2, DERL3, LRR1, SCPEP1, DPEP3, HSPB6, MAPK11, FAM209B, TBX15, TTC34, GAB1, UBE2E2, DCAF8, ZNF654, OR2T6,
ETV3, GPR139, RANBP3, RAB29, C8orf74, COG6, RASGRP3, CPTP, RAB13, TAS2R4, TMEM62, MUS81, SUDS3, FBXW2, FASTKD3, CDC50B, IKBKG, LMOD2, PDCD2, DDR1, LIN9, SLURP1, SYCP3, PIP4P2, WBP2NL,
KLHDC10, GPX2, BPHL, CCDC34, BEND3, HNRNPR, ALDH1A3, SLC24A4, SLU7, SLC35F2, PIK3CA, TEX30, NUDT22, IHO1, ANKLE1, PEX11A, UCK1, VCPKMT, NDUFAF2, BICC1, DNASE1, STMN3, PHF20, RBM4B, GNG11,
CLSPN, AURKB, JKAMP, AXIN1, SNX19, DSE, MIF, EBP, NKIRAS1, GBX2, SAE1, TIE1, CHM, PDE8A, YPEL5, WDR1, CLK2, AICDA, MCM8, PLA1A, STIP1, CDA, PLAC8, LVRN, WNT2B,
MLXIP, CCM2, RNF224, CYP2U1, MYRFL, BIN3, INTS11, GPR183, OR13A1, TYR, EMP2, NAA60, TMEM250, EPPK1, OR10V1, NDUFA8, CEP164, LRRC8C, RTL5, SCN7A, ALG2, IQCH, HMCES, BCAP31, CDK5RAP1,
TMX2, MC3R, SLC35F6, OR1D2, MARCHF10, WDR81, HMX1, BYSL, KCNA3, PPP2R3C, SPINT4, KIAA2013, EXOSC1, SPATA32, FAM217A, OTOP1, MTMR7, PCLAF, FIG4, TSHB, SLC23A3, PSMB2, FARSB, ATP6V0B, PTDSS1,
VPS29, PSME3, CLEC14A, FAM163A, SLC25A11, ISCA2, DDX60, CRBN, RTN4IP1, PATL2, MOSPD3, MAP3K20, CLASP1, BEAN1, LOC100505478, THUMPD2, IRAK3, JAK3, NUDT18, DNAH9, C2orf81, DCK, UTS2B, MAST4, SLC39A9,
APOO, CEBPG, RTRAF, EIF4EBP3, SHE, CLPTM1, VDAC1, CYP4F2, POLR1C, TTBK1, EPB41L3, TAAR5, PRRX2, TNF, WDR70, C3orf38, SLC9A6, CCNH, FBXO3, PARVB, SH3PXD2A, STAT1, TMEM171, DPYSL4, GUCY1A2,
SNN, C8orf58, SUN3, CEP170B, FOXO4, TRMT10B, NSDHL, RABEP2, TMED5, KLHL15, SC5D, IDH3G, SPOPL, EIPR1, YES1, BCAT2, GPATCH2L, LIN7C, KATNA1, ZNF786, MTF1, GABRR1, VEGFB, SLC35B4, SNX27,
TMEM52B, OAZ2, UGCG, CHRNA7, RTL8C, TMEM150C, SAXO1, ACAT1, ZFX, TFE3, MRTFA, PPP2R1B, SOX13, ATP5MJ, HYAL2, SCARB2, ATP2C2, ING1, C2orf42, ARHGAP42, ANO2, KCNS3, ERICH3, RPL35, MSH6,
VPS35L, ENTPD6, CD164L2, DCUN1D1, GARNL3, NAALADL1, SAT2, TRIB1, SETD7, PTPRT, CARMIL2, ZNF503, TIMM22, DMP1, SNF8, GAS2L1, TCEA3, TMUB2, PSMB7, TMF1, PRPSAP1, AMPD3, FAM170A, OCM, EPRS1,
FABP5, ZNF341, PCDHB1, PAQR5, TPI1, WDFY3, SYDE2, SLC6A15, VSTM4, OR1M1, SGF29, TMEM139, PPCS, FSHB, IFT54, PAX4, WDR20, BEX3, DYNLT3, TFDP2, FANCA, OR5A1, VEGFD, ENPP5, MBTPS2,
TOR1AIP1, DNAH11, RBBP4, GPR37, THEM4, TPCN2, CDC16, LRRIQ4, IFT74, ZNF704, INTS4, BHMT2, AIF1, SNAP29, FHIP2A, HACD1, PNLIPRP1, TNS1, PHB1, PRDM5, MED19, OR10J5, SGPP1, ALKBH2, REEP1,
ISCU, TUBA3E, SRARP, TAT, ANAPC2, EIF3D, DRAP1, FDPS, PSMA8, USP20, EXOC3L2, VDAC3, BIVM, FAM221A, ZSWIM7, PLCL1, MROH6, PLK3, DYNC1I1, C1orf146, NPBWR1, GPR45, HEATR5A, NOX3, CYP2S1,
SGSM3, ZNF667, TMEM225, PARN, EPS15, FRMD4B, PRDM10, KLHL26, MAP1LC3B, PSENEN, ANGPTL2, SLC6A18, WNT8B, GRB14, UPF3A, PDCL3, P4HTM, AGRN, POLR1B, NR2C1, NDUFA6, SH3BGRL, TBCD, GMPS, FASTKD2,
CRLF2, RPP30, LRP11, HAUS2, SPSB1, INTS15, S1PR4, GML, ERI1, ELAVL1, CCT5, AURKAIP1, C20orf141, R3HCC1L, PTCRA, PKD1L2, OS9, STX19, SNAP91, CFAP96, WFIKKN1, ENTREP1, SKA1, IPO8, MAVS,
SIGMAR1, OR13J1, CCDC185, CD164, ARHGEF17, TMCO1, STK3, HOXD9, CSGALNACT2, SNTA1, GLB1, RELB, SLC35B2, BATF2, PTPRM, RTL3, TMEM54, KRT4, IKBIP, SLC39A13, HOXD10, AURKA, SLC38A4, SMU1, LRRC47,
NCKIPSD, TRAPPC3L, BCKDK, ABRAXAS2, ACYP1, FAM227A, NEFL, VRTN, VCP, CPSF2, FBXO28, CMBL, RNF208, PTCD2, PLAAT5, PMM1, GYG1, UROD, TRAPPC4, SMG8, ADCY3, BTD, CDKN2B, ERAS, ALOX5,
DNAH2, KIF23, TANGO6, CCNO, EIF5, MAP3K11, MYOZ1, RHOT1, C1orf210, PLEKHG4, POU4F3, DOK1, SPRR1A, SPACA4, SPACA7, NUPR2, SULT4A1, TMC1, NAPSA, GLT1D1, ZDHHC22, ZHX1, LYG2, RPS28, NXPH2,
RENBP, TUBB1, MPP4, GPRIN2, LRRC27, COPS5, NDUFV2, MPP1, ANKRD34B, MRPL19, GATAD1, GFI1B, SERINC3, UBE2F, LEMD3, GTPBP8, CNIH1, ARL8A, LRRC8A, MRPL33, LEPROT, CD80, GHR, AGPAT3, TTF2,
C10orf71, RASSF5, WDR72, AARSD1, SELENOT, HIKESHI, RIT2, TBC1D15, USP5, DUS4L, SLC6A9, ZNF251, NR1H3, GARIN5B, TBC1D14, USP50, SAMD10, TOPBP1, TBC1D1, NKRF, BICD1, TMEM97, DDT, ACAD8, SUCLG1,
NOL7, ZFTRAF1, MISO1, TC2N, UFC1, SLC4A8, CLEC4D, APCS, SMIM12, SGO1, TMEM184B, NSRP1, ZNF358, NRG3, MGARP, GBA1, APAF1, METTL22, C22orf23, PSMA7, MICB, VN1R4, TBXAS1, FRG1, SFR1,
MATCAP2, COQ7, INVS, TAFA5, PHETA2, C9orf72, HYPK, DCDC1, KDM5D, TM9SF4, CCT3, QRSL1, JMJD8, MMEL1, TLX2, APOBR, CLINT1, DBNL, YIF1A, CYCS, INCENP, XK, ZNF513, FEZ1, SPATA20,
PHLDB2, ELOC, MYC, BRAT1, ABCB8, NDUFAF7, TRMT11, DHX37, CPXM1, SLC25A5, TBC1D12, CHRNB3, REX1BD, C4orf51, ASB11, NUP133, ATOX1, HDHD2, NFATC1, TRMT10A, FAM216B, PHKG1, CLUH, GALC, SMG7,
PTCHD1, ZC3HAV1L, CLRN3, NDUFAB1, C12orf56, SNX30, GPER1, FLOT2, APC2, FMN1, ZNF879, DPM2, SMIM23, NEURL1B, APLP1, MSH3, RACK1, CUL5, STXBP1, CPLX1, YWHAH, ACTC1, UBE2Q2, POU4F1, ANKRD28,
DRAXIN, TYW3, MCRS1, MLLT11, USP33, ENDOD1, ADPRM, SLC35A5, MTR, LMNTD2, DAD1, RIC3, FAM228B, F11, NELFB, EIF4G3

Low expression (693):
FAM20A, GATA5, AMOTL2, RFX4, C7orf25, MRPS17, APOLD1, LRRC40, ASRGL1, VEGFA, QRFPR, CHRNA10, SEC22A, SAA2-SAA4, TRIM40, WDR83, C1QA, SVBP, DCLRE1A, USP51, ETV4, BICDL2, SUGP2, TMEM174, ZNF648,
TRPS1, FMOD, TTC13, TCF4, SLC28A1, HNRNPLL, MUC15, KLF5, SESN2, DTX3, MPP3, BCL9, VMAC, TTYH1, NGEF, INTS14, ARX, ICOS, RTBDN, GLOD4, PIK3R6, IL31RA, POP4, C11orf68, MCOLN3,
SLC7A11, C1QC, IFRD1, KCNIP3, BCAR3, KCNH5, SMARCD1, RNASE4, RPL37, VPS45, MPV17L2, THBD, ACSS1, WIPI1, EDNRB, OLFML3, TNPO1, VSIR, SLC17A9, SOX14, MSR1, LPP, ST8SIA2, HEY2, TMC8,
TMEM263, JMJD6, SIGLECL1, PCNX4, ZNF426, CD68, KCNJ9, SMARCAD1, MYO3A, COMMD7, CDH15, ZMAT1, EMILIN1, HTRA4, NUP107, METAP2, SNX24, WNT10A, ASPN, LCN2, UNC45A, CDC42SE1, OPN4, SQOR, PRR3,
CD300A, PGLS, RSPH4A, MFAP5, NUP88, PCDHGA10, PLA2G2F, CILK1, PROM2, LONRF3, DTX4, CLPB, ST14, PCDHGB5, PDE6A, LTBP4, SAMD8, MMRN1, KCNK16, FAM81A, KCNJ4, SND1, ERLIN2, ABCA9, SNX18,
VAMP7, CNFN, CSTF3, UVRAG, SLC46A3, EYA3, KIF2B, SIX6, H2BW2, WHR1, SIKE1, CENPT, OR13C8, GPSM1, MYT1L, NCKAP1L, WASF2, TM4SF1, DCAF12L2, INPP1, RNFT1, HES5, PPP1R16B, POFUT3, S100A8,
CA12, ANKRD45, CCDC57, FGFBP1, PLEC, CHRND, JPH2, TJP2, RASD2, DUSP29, SYT6, METTL25B, TREM2, MEGF10, ZSWIM8, MOXD1, SLC22A14, UACA, NT5E, CLK4, CABP5, PLCG1, NMD3, SH3RF2, UBE2I,
HMGN1, DSC3, PCED1B, DCLK1, EXOC3L4, SDHAF2, IL36R, RNF8, WWTR1, AMN1, ARHGAP1, CPED1, FZD7, SEC61A1, TRAM1L1, PTPN21, SPTBN1, HOXA3, CHRNG, MAD2L2, LUC7L3, TACC3, PRDM16, SASH1, VWA3B,
ARHGAP29, EPB41L2, FAM133B, PDZD11, KCNF1, RAB17, EGFR, EYA1, IL2RA, NEURL3, DEPDC1, ZDHHC6, AGBL5, FBXO4, ESAM, LAMC1, DOCK2, ZNF777, CDT1, THOC2, TMEM232, PLAGL1, BAZ1B, HACL1, DNAI4,
CIC, SUMO2, NTN1, KIRREL1, IGFALS, AREG, KY, HHIPL2, ART1, CYP20A1, MAFF, PCED1A, ZBTB34, FAM161B, CNNM4, IGFBP7, DNAJC28, RPL21, CCDC59, LINGO3, UQCC4, POGK, UTP11, PPP1R17, MRC1,
SLC6A1, TTC23L, ZMYM1, LOC646862, SAPCD2, SYS1, SLC52A2, KCNK18, IFT57, TBPL1, PLTP, CDK5R1, HP, HMBS, PNOC, GRIN2B, NCK1, PRMT2IP, ID3, EPYC, CTXN1, LTBP1, ITGAV, POLE, C5orf52,
HMG20A, SLITRK5, FTH1, KALRN, BLNK, CYP7B1, KCTD11, LSM11, SLC17A7, VRK2, ELL, TNFRSF1A, CLIC3, C9orf152, SLC14A2, TDRD6, GPR162, STX3, FBXL8, WBP11, TAF3, NXPH3, ATN1, NFIX, MAN2C1,
SERTAD3, AGPAT1, ENG, LAMC2, SIGLEC1, ARHGEF18, ARNT, FAAP20, ARSI, CDK7, PHC1, SYNE1, STAT5B, ZNF43, CAPG, INPPL1, P2RY6, SLC27A1, LRRD1, PTPRZ1, SSUH2, PKDREJ, OR11L1, GNB4, THEM5,
CBFA2T3, PER2, APH1B, VOPP1, LIPN, CELF2, MFGE8, USP2, ZNF416, TET3, PCDHB4, CASQ2, DOK2, CPT1B, ZC3H12A, TSPAN15, DDX39B, FHIP1B, DCHS1, CYP2C8, SH3D19, CIITA, FGFR4, COL1A2, DYNLT1,
CCL24, RNASE13, COL18A1, FGF3, CD37, ANO1, SOX2, SEPTIN1, ZDHHC7, NME6, PTBP1, CTU1, ASPSCR1, KDM3A, TNRC18, COPG1, RNF133, ELMO2, IFIT1B, COL1A1, TRIL, CENPE, HSF1, PITX2, FN1,
MAK, CNTN3, ADGRF5, CCNK, SPATA2L, SOBP, MYADML2, MERTK, S1PR3, MON1B, E2F7, ABHD13, NOTO, KRT79, TMEM245, LHPP, ACR, STXBP5, NUDT2, SFRP5, NHEJ1, THBS4, MED25, BTG2, PDLIM4,
PTGES3L, PPT2, NR1I2, ALDH3A2, PNISR, NDFIP1, IFITM3, MRC2, NPR2, CD47, GNPDA2, ZMYND10, TBC1D10A, RBM45, ALPL, MED16, ARHGAP31, SNX15, CD2, GDPD2, TAS2R13, SMTNL1, ELF1, EIF4B, BBIP1,
AGER, SVEP1, PLK2, CCNB3, BMPR1A, SPON1, DOCK3, RHOBTB3, HVCN1, FAM32A, MIF4GD, SPATA46, TARBP2, PCDHGA8, CTPS2, CLDN5, NRM, FCMR, DHRS11, ITIH4, CWF19L2, AKR1C4, GTF2A1L, ZC3H10, LYRM2,
RRS1, POU2F2, LENEP, PODNL1, BSX, APOH, PWWP3B, ACOT2, H2AZ2, NAGPA, PPDPF, TCF3, MFSD1, KDM5B, PHKA1, CD200R1L, C11orf65, SNX13, MTERF4, XPA, MTARC2, NCOA1, DCTN5, TAS2R14, RNF114,
SH3PXD2B, SLC60A1, LURAP1, RFC5, EMSY, COL4A1, SOWAHD, PTHLH, LAMA5, API5, S100A1, DLG1, MFNG, AXIN2, ERRFI1, KLF4, HTRA3, EFCAB6, SET, DLGAP5, PDXP, FRAT2, RLN3, SLC46A1, MEDAG,
CYB561, GIMAP6, NHLH2, CDIN1, BAHCC1, PABIR1, PTK2, RNF141, NUSAP1, FOXD1, CHST7, TMEM222, HIPK1, MEGF6, INHA, CDC42BPA, AMZ2, CTNNA1, SKA2, FOXP3, MAP3K1, BHLHA9, ZWILCH, EPOR, EEF2KMT,
CCNT2, MID1IP1, GJD3, TMEM167B, SPTBN4, HR, RBP3, TMEM132A, YY1, WNK4, LFNG, PLEKHA5, IFIT1, KDELR1, PCDHGA9, ELP6, MRPL53, DDA1, CRHR2, MTCL1, C7, MACC1, PCDHGA12, C8G, SPTB,
DDX18, MORN4, GPR151, CERT1, FLNC, PTN, PPP4R3B, IGFBP4, ARHGAP23, TEX38, RHOT2, PITPNM2, UGGT2, ZNF717, CSPG4, DISC1, MPRIP, HOATZ, TIA1, EHBP1, CARNMT1, GALR3, RPL22, CBFA2T2, NUP214,
HNRNPDL, SLC15A1, CNTN5, RASL12, TRIM47, FAM219B, ZP1, PIRT, MEF2D, SLC23A1, RSL1D1, INSIG2, ROM1, COX17, XRCC1, AGXT, TRIM60, HOXC12, GPBP1, DMRTC2, NNAT, SLC3A1, CYBA, MCUR1, SLC19A3,
U2AF2, WFS1, EDEM2, TMEM100, SCAMP2, GJC1, PABPN1L, PSD2, ZNF91, ABCC4, NAA35, CDK5R2, SYK, FOSB, MXD4, CRYZ, NCKAP5, EXPH5, PLXNB2, PTPRA, MYCL, DTNB, INTS13, UNC13B, MICAL1,
C1orf54, DCPS, SPATA25, FGD3, WNT3A, PSAP, TMEM98, GDF6, RAI14, AP4E1, IMPDH1, KAT14, KRTCAP3, B2M, ATP2B1, UBTD2, MOCS3, RBM8A, CFAP141, FRMPD2, TRPA1, GRIA2, PLEKHG5, ARHGAP4, MCM7,
NPL, CDX1, PCDH20, RGS13, USP6NL, TRIM17, CTNNB1, TEX13A, SCN5A, GPD2, TIMMDC1, PDX1, CAVIN3, CD38, CD44, RREB1, EEF1D, CCNG1, SIGLEC10, HSF5, TSPAN14, BCCIP, H2AJ, KIF11, P3H3,
CALHM5, ACOT1, MYLIP, SERPINB9, SSTR4, BPTF, HNRNPH3, PLA2G3, PKD2, MAN2A1, DPEP2, CDH5, POLK, PDLIM1, KLHL6, NSG2, PTDSS2, ZNF275
